microRNA set: signaling receptor regulator activity (GO:0030545)
Species: Homo sapiens
Database: miEAA, GO Annotations indirect mature

microRNAs (1):
- hsa-miR-21-5p
